GO term: translational elongation
Species: Candida parapsilosis CDC317
Database: Gene Ontology annotations
Description: The successive addition of amino acid residues to a nascent polypeptide chain during protein biosynthesis.
Identifier: GO:0006414
Synonyms: translation elongation
Parent terms: is a macromolecule biosynthetic process; part of translation
Child terms with annotated genes: cytoplasmic translational elongation (97); mitochondrial translational elongation (24)
Aspect: biological process
Evidence codes: IEA electronic annotation

Genes annotated directly (3):
- CAM1-1 (Cam1-1p): acts upstream of or within, IEA
- CPAR2_801870 (uncharacterized protein): acts upstream of or within, IEA
- TUF1 (translation elongation factor Tu): acts upstream of or within, IEA

Further genes annotated to more specific terms (120):
CAM1, RPP2A, RPP2B, tA(AGC)1, tA(AGC)2, tA(AGC)3, tA(UGC)1, tA(UGC)2, tA(UGC)3mt, tC(GCA)1, tC(GCA)2mt, tD(GUC)1, tD(GUC)2, tD(GUC)3, tD(GUC)4, tD(GUC)5, tD(GUC)6mt, tE(CUC)1, tE(UUC)1, tE(UUC)2, tE(UUC)3, tE(UUC)4, tE(UUC)5mt, TEF1, TEF2,
tF(GAA)1, tF(GAA)2, tF(GAA)3, tF(GAA)4mt, tG(GCC)1, tG(GCC)2, tG(GCC)3, tG(GCC)4, tG(UCC)1, tG(UCC)2, tG(UCC)3mt, tH(GUG)1, tH(GUG)2, tH(GUG)3mt, tI(AAU)1, tI(AAU)2, tI(AAU)3, tI(AAU)4, tI(GAU)1mt, tI(UAU)1, tK(CUU)1, tK(CUU)2, tK(CUU)3, tK(UUU)1, tK(UUU)2,
tK(UUU)3, tK(UUU)4mt, tL(AAG)1, tL(CAA)1, tL(CAA)2, tL(CAA)3, tL(UAA)1, tL(UAA)2, tL(UAA)3mt, tL(UAG)1mt, tM(CAU)1, tM(CAU)2, tM(CAU)3, tM(CAU)4, tM(CAU)5mt, tM(CAU)6mt, tN(GUU)1, tN(GUU)2, tN(GUU)3, tN(GUU)4mt, tP(AGG)1, tP(UGG)1, tP(UGG)2, tP(UGG)3, tP(UGG)4mt,
tQ(CUG)1, tQ(UUG)1, tQ(UUG)2, tQ(UUG)3, tQ(UUG)4mt, tR(ACG)1, tR(ACG)2, tR(ACG)3mt, tR(CCG)1, tR(CCU)1, tR(UCU)1, tR(UCU)2, tR(UCU)3, tR(UCU)4mt, tS(AGA)1, tS(AGA)2, tS(CAG)1, tS(CGA)1, tS(GCU)1, tS(GCU)2mt, tS(UGA)1, tS(UGA)2, tS(UGA)3mt, tT(AGU)1, tT(AGU)2,
tT(AGU)3, tT(AGU)4, tT(CGU)1, tT(UGU)1, tT(UGU)2, tT(UGU)3mt, tV(AAC)1, tV(AAC)2, tV(AAC)3, tV(AAC)4, tV(CAC)1, tV(UAC)1, tV(UAC)2mt, tW(CCA)1, tW(CCA)2, tW(UCA)1mt, tY(GUA)1, tY(GUA)2, tY(GUA)3, tY(GUA)4mt
